# ZEB1 HEPG2 HG19

Organism: Homo sapiens
Source: ChEA3, ENCODE ChIP-seq library
Content: genes bound by the factor in one ENCODE ChIP-seq experiment

Putative targets (169):
TRIM15, GPR119, TINAGL1, ITGA1, MRS2, TACC3, COX17, PICK1, LLGL2, ETV7, OSGIN2, VIL1, IFIH1, ATG16L1, ZNF710, PPM1B, MAP7, FNBP1L, TMEM80, PAH, GIPC2, RUSC2, RHOBTB2, FHOD1, HPN,
JUP, SCRN3, KAAG1, TJP2, ULK3, GOLPH3, FLNA, SORL1, MIR3193, LRCH4, DUSP19, PCYT2, IL17RE, B3GNT3, STAMBP, RAB17, ZNF70, MIR4664, TMEM141, HMOX1, MARVELD2, SCARA3, LINC00273, DCUN1D2, CNKSR1,
CRB3, F2RL1, GRB7, TAF11, KIFC2, MTIF3, AP1G1, MIR3648-1, LDLRAD1, GPX2, ZFTRAF1, PLA2G2E, LSR, ZFP62, TAF3, ACADM, MPZL3, MGST3, PCNT, CRELD2, WWC1, FGF19, MIR320C1, MIA2, PELO,
SLC44A3, MIR4530, SELENOP, ZNF223, LRBA, ZNF571, CUEDC1, IGSF23, COBLL1, LRRC1, TTLL5, SMTN, PATJ, NODAL, MAL2, ATXN1, CA8, SPINT1, MKKS, AP3B1, RALGAPA2, MAT1A, CYB5A, EPCAM, FBXL15,
NFATC4, BPNT1, SH3YL1, ATMIN, LRATD2, ACBD6, ZNRF1, GLTPD2, DHCR7, RIPK4, LNX2, GSTO1, SLC2A10, ALG12, TASP1, RASSF7, PSD, ANKRD28, SLC7A11, ARHGEF16, SLC33A2, DLL4, DEPDC7, MREG, ANKS1A,
SLC9D1, SLC25A51, JMY, SLC7A7, TMC4, OR2F1, MARVELD3, F11R, SLC9A5, LEMD3, VMO1, PCYOX1L, FHIT, NIPAL3, CIRSR, EPHA1, CDH1, SACK1H, TMEM129, FBXO24, CHMP4C, H4C3, POLR1D, WWP2, SH2D3A,
ACP1, RAB19, KCNS3, SAV1, DEAF1, GSK3A, STX3, IYD, ID1, NUPR1, LINC00239, SP100, EXD2, CTNNA1, GGA1, LRRC8B, GRK1, LPIN3, TCAM1P
